Organism: Schizosaccharomyces pombe
Source: Gene Ontology annotations
Aspect: biological process
Evidence codes: IBA biological aspect of ancestor; IEA electronic annotation; IMP mutant phenotype

Genes annotated directly (4):
- mdv1 (CCR4-Not complex subunit Caf4/Mdv1): involved in, IBA
- dnm1 (dynamin-related GTPase Dnm1): involved in, IBA
- fis1 (protein Fis1): involved in, IEA; IBA
- atg44 (mitofissin Atg44): involved in, IMP PMID:37540145

GO term: mitochondrial fission
The division of a mitochondrion within a cell to form two or more separate mitochondrial compartments.
Identifier: GO:0000266
Synonyms: mitochondrial division
Parent terms: is a mitochondrion organization; is a organelle fission
Child terms with annotated genes: mitochondrial membrane fission (4)
